Organism: Homo sapiens
Source: Enrichr library BioPlex 2017
Set type: proteins that physically interact with the named protein or belong to its complex
Resource: http://bioplex.hms.harvard.edu/

Genes (18):
- NELFA (negative elongation factor complex member A)
- KAT14 (lysine acetyltransferase 14)
- KANK2 (KN motif and ankyrin repeat domains 2)
- LRRFIP2 (LRR binding FLII interacting protein 2)
- LRRFIP1 (LRR binding FLII interacting protein 1)
- FLII (FLII actin remodeling protein)
- HAUS5 (HAUS augmin like complex subunit 5)
- ACAD11 (acyl-CoA dehydrogenase family member 11)
- GIT2 (GIT ArfGAP 2)
- MYO5A (myosin VA)
- MYO9B (myosin IXB)
- MTFR2 (mitochondrial fission regulator 2)
- MYO5C (myosin VC)
- MYO9A (myosin IXA)
- GIT1 (GIT ArfGAP 1)
- ALAS1 (5'-aminolevulinate synthase 1)
- HSP90AA4P (heat shock protein 90 alpha family class A member 4, pseudogene)
- FECH (ferrochelatase)

Set: TMOD4
